Factor: HNRNPL (heterogeneous nuclear ribonucleoprotein L) (part 1 of 5)
Species: Homo sapiens
Database: GTRD 20.06
Method: at least one ChIP-seq meta-cluster of the factor in the promoter, -1000 to +100 bp from the transcription start site

Bound genes (13998):
A1BG, A1BG-AS1, A2M, A2M-AS1, AAAS, AACS, AADAT, AAGAB, AAK1, AAMDC, AAMP, AANAT, AAR2, AARS2, AARSD1, AASDH, AASDHPPT, AATBC, AATF, ABALON, ABAT, ABCA1, ABCA11P, ABCA15P, ABCA17P,
ABCA2, ABCA3, ABCA5, ABCA7, ABCB10, ABCB4, ABCB6, ABCB8, ABCB9, ABCC10, ABCC11, ABCC3, ABCC4, ABCC5, ABCD1, ABCD3, ABCD4, ABCE1, ABCF1, ABCF2, ABCF3, ABCG2, ABCG8, ABHD1, ABHD10,
ABHD11, ABHD12, ABHD13, ABHD14A, ABHD14A-ACY1, ABHD14B, ABHD15, ABHD16A, ABHD17A, ABHD17C, ABHD18, ABHD2, ABHD3, ABHD4, ABHD5, ABHD8, ABI2, ABI3, ABL1, ABLIM3, ABO, ABR, ABRACL, ABRAXAS2, ABT1,
ABTB1, ABTB2, ABTB3, AC001226.1, AC002128.2, AC002310.2, AC002310.4, AC002401.1, AC002470.1, AC002511.1, AC003070.1, AC003102.1, AC004522.3, AC004528.1, AC004771.3, AC004771.4, AC004803.1, AC004830.2, AC004839.2, AC004877.1, AC004908.2, AC005005.3, AC005013.1, AC005224.1, AC005225.2,
AC005229.4, AC005280.1, AC005306.1, AC005329.2, AC005332.1, AC005332.4, AC005342.1, AC005387.2, AC005391.1, AC005486.1, AC005523.1, AC005544.1, AC005606.2, AC005614.1, AC005696.1, AC005746.1, AC005746.2, AC005759.1, AC005779.2, AC005785.1, AC005786.2, AC005828.4, AC005901.1, AC005920.1, AC005920.3,
AC005920.4, AC006116.9, AC006205.1, AC006213.2, AC006441.3, AC006449.1, AC006449.2, AC006449.6, AC006483.2, AC006504.7, AC006547.2, AC006547.3, AC007029.1, AC007250.1, AC007608.2, AC007637.1, AC007663.3, AC007663.4, AC007728.3, AC007731.3, AC007787.1, AC007881.3, AC007950.2, AC008060.4, AC008115.1,
AC008403.3, AC008438.2, AC008440.3, AC008543.5, AC008572.1, AC008608.2, AC008622.2, AC008686.1, AC008734.2, AC008735.2, AC008738.1, AC008738.3, AC008738.5, AC008738.7, AC008750.5, AC008760.2, AC008764.6, AC008878.4, AC008897.2, AC009041.1, AC009065.1, AC009065.7, AC009097.4, AC009126.1, AC009127.1,
AC009133.2, AC009133.3, AC009133.4, AC009163.6, AC009163.7, AC009309.1, AC009403.2, AC009407.1, AC009560.1, AC009570.1, AC009720.1, AC009955.3, AC009961.1, AC010198.1, AC010205.1, AC010271.2, AC010319.3, AC010327.5, AC010333.3, AC010335.1, AC010336.3, AC010487.3, AC010504.1, AC010531.7, AC010542.5,
AC010654.1, AC010761.2, AC010761.4, AC010761.5, AC010761.6, AC010907.2, AC010913.1, AC010973.2, AC010976.1, AC010980.1, AC010997.3, AC010997.5, AC011005.4, AC011445.2, AC011456.1, AC011466.1, AC011491.3, AC011498.2, AC011510.1, AC011815.1, AC012306.2, AC012313.7, AC012313.9, AC012358.3, AC012485.1,
AC012615.1, AC012615.4, AC012676.3, AC013394.1, AC013565.3, AC013726.1, AC013731.1, AC015795.1, AC015802.4, AC015813.4, AC015849.2, AC015871.4, AC015908.4, AC015912.3, AC015917.2, AC016027.1, AC016257.1, AC016405.2, AC016586.1, AC016735.1, AC016738.1, AC016773.1, AC016831.1, AC016876.3, AC017083.1,
AC017104.1, AC017116.1, AC018521.2, AC018521.3, AC018552.2, AC018553.2, AC018653.3, AC018755.1, AC018761.3, AC019103.1, AC019131.1, AC019254.1, AC020656.2, AC020659.2, AC020765.2, AC020910.5, AC020922.4, AC021016.3, AC021087.4, AC021188.1, AC021242.3, AC021491.1, AC022098.2, AC022098.4, AC022144.1,
AC022146.2, AC022167.2, AC022182.1, AC022364.1, AC022400.2, AC022509.3, AC022613.2, AC022784.3, AC023137.1, AC023347.1, AC023389.1, AC023509.3, AC023790.2, AC024560.1, AC024575.1, AC024909.1, AC025048.1, AC025283.2, AC025287.2, AC025766.1, AC026191.1, AC026202.2, AC026202.3, AC026368.1, AC026471.3,
AC026691.1, AC026803.2, AC027243.1, AC027243.2, AC027277.2, AC027307.3, AC027601.3, AC027644.3, AC027682.2, AC027682.3, AC027682.6, AC027801.1, AC034102.3, AC034102.6, AC040914.1, AC048341.2, AC051619.6, AC051649.1, AC053503.5, AC055811.3, AC061961.1, AC064836.3, AC067930.1, AC068189.1, AC068205.2,
AC068580.1, AC068675.1, AC068724.1, AC068790.6, AC068987.2, AC069185.1, AC069213.1, AC073263.2, AC073283.2, AC073314.1, AC073508.3, AC073842.2, AC073896.4, AC073957.1, AC074032.1, AC074044.1, AC074050.2, AC074212.1, AC078802.1, AC078846.1, AC078852.1, AC078883.2, AC079174.1, AC079305.1, AC079305.3,
AC079447.1, AC080013.5, AC080188.1, AC083843.2, AC083880.1, AC084018.1, AC084018.2, AC084082.1, AC084809.1, AC087239.1, AC087257.1, AC087289.2, AC087289.5, AC087388.1, AC087623.2, AC087752.3, AC090115.1, AC090360.1, AC090607.5, AC090826.2, AC090844.2, AC090912.1, AC091045.1, AC091133.3, AC091153.2,
AC091153.4, AC091212.1, AC091271.1, AC091564.2, AC091564.5, AC092068.2, AC092117.1, AC092119.3, AC092120.1, AC092143.2, AC092171.4, AC092295.1, AC092535.4, AC092687.1, AC092720.1, AC092807.3, AC092944.1, AC093152.1, AC093484.4, AC093503.1, AC093512.1, AC093585.1, AC093620.1, AC093627.3, AC093732.2,
AC093904.1, AC096649.1, AC096677.2, AC096920.1, AC097358.2, AC097381.3, AC097639.1, AC098850.2, AC098934.4, AC099343.2, AC099398.1, AC100778.3, AC100791.1, AC100793.2, AC100835.1, AC103591.3, AC103724.3, AC103952.1, AC104123.1, AC104135.1, AC104187.1, AC104411.1, AC104521.1, AC104532.2, AC104564.4,
AC104758.2, AC104985.1, AC105105.3, AC105137.2, AC105219.2, AC105935.1, AC106028.2, AC106799.1, AC106886.3, AC108002.1, AC108134.2, AC108488.1, AC110285.2, AC110285.5, AC110285.6, AC110769.1, AC111149.2, AC111170.2, AC111182.1, AC112236.2, AC112907.3, AC114271.1, AC114489.1, AC114730.1, AC114956.1,
AC114956.3, AC115619.1, AC116021.1, AC116025.2, AC117394.2, AC118553.1, AC119427.1, AC119677.1, AC120024.1, AC120114.2, AC122710.1, AC123595.2, AC124057.1, AC124067.4, AC124276.1, AC124861.1, AC125257.1, AC125494.1, AC126175.2, AC126696.1, AC126763.1, AC127002.2, AC127024.3, AC127496.4, AC127496.5,
AC127496.6, AC128687.2, AC128709.1, AC128709.3, AC131235.3, AC132217.1, AC132872.1, AC132872.2, AC132938.1, AC133106.1, AC133550.3, AC133552.5, AC133919.2, AC134043.2, AC134349.1, AC134682.1, AC134772.1, AC135048.2, AC135048.3, AC135050.3, AC135050.5, AC135178.4, AC137590.1, AC137590.2, AC137630.3,
AC137834.2, AC137936.1, AC138028.5, AC138028.6, AC138230.1, AC138512.1, AC139149.1, AC139493.2, AC139530.1, AC139887.1, AC139887.3, AC140118.1, AC142472.1, AC145207.1, AC145207.2, AC145207.7, AC145285.3, AC147067.1, AC211433.2, AC231533.1, AC233992.1, AC233992.3, AC242426.2, AC242426.3, AC243547.2,
AC243571.2, AC243585.2, AC245014.3, AC245052.1, AC245884.8, AC254629.1, AC254633.1, ACAA1, ACAA2, ACACA, ACACB, ACAD10, ACAD11, ACAD8, ACAD9, ACADL, ACADM, ACADS, ACADSB, ACADVL, ACAP1, ACAP2, ACAP3, ACAT1, ACAT2,
ACBD3, ACBD4, ACBD5, ACBD7, ACCS, ACD, ACE, ACER2, ACER3, ACHE, ACIN1, ACLY, ACO1, ACO2, ACOT1, ACOT11, ACOT13, ACOT7, ACOT8, ACOT9, ACOX1, ACOX3, ACP1, ACP2, ACP5,
ACP6, ACP7, ACSF2, ACSF3, ACSL1, ACSL3, ACSL4, ACSL6, ACSL6-AS1, ACSM5, ACSS1, ACSS2, ACSS3, ACTA1, ACTB, ACTBP14, ACTG1, ACTG1P14, ACTG1P25, ACTL6A, ACTL6B, ACTMAP, ACTN1, ACTN1-DT, ACTN3,
ACTN4, ACTR10, ACTR1B, ACTR2, ACTR3C, ACTR5, ACTR6, ACTR8, ACVR1, ACVR1C, ACVR2A, ACVRL1, ACY1, ACY3, ACYP1, ACYP2, AD000671.3, ADA, ADAD2, ADAM10, ADAM11, ADAM15, ADAM17, ADAM22, ADAM9,
ADAMTS14, ADAMTS16, ADAMTS16-DT, ADAMTS3, ADAMTS7P3, ADAMTSL4, ADAMTSL5, ADAP1, ADAP2, ADAR, ADARB1, ADAT2, ADAT3, ADCK1, ADCK2, ADCY4, ADCY7, ADCY9, ADCYAP1R1, ADD1, ADD2, ADD3, ADGRA3, ADGRB2, ADGRB3,
ADGRD2, ADGRE5, ADGRF3, ADGRG1, ADGRG3, ADGRG6, ADGRL1, ADGRL1-AS1, ADH5, ADHFE1, ADIG, ADIPOR1, ADIRF, ADISSP, ADK, ADM, ADNP, ADNP2, ADO, ADORA1, ADORA2A-AS1, ADPGK, ADPRH, ADPRHL1, ADPRM,
ADPRS, ADRA1D, ADRA2B, ADRM1, ADSL, ADSS1, ADSS2, AEN, AF129075.2, AF129408.1, AF213884.3, AFF1, AFF4, AFF4-DT, AFG1L, AFG2A, AFG2B, AFG3L1P, AFG3L2, AFMID, AFTPH, AGA, AGAP1, AGAP2-AS1, AGAP3,
AGBL2, AGBL3, AGBL5, AGER, AGFG1, AGFG2, AGGF1, AGK, AGK-DT, AGL, AGMAT, AGO1, AGO3, AGPAT1, AGPAT2, AGPAT3, AGPAT4, AGPAT5, AGPS, AGPS-DT, AGRN, AGT, AGXT, AHCTF1, AHCY,
AHCYL1, AHDC1, AHI1, AHI1-DT, AHNAK, AHNAK2, AHR, AHRR, AHSA1, AHSA2P, AHSG, AIDA, AIF1L, AIFM1, AIFM2, AIFM3, AIG1, AIMP1, AIMP2, AIRIM, AJM1, AJUBA, AK1, AK2, AK3,
AK4, AK6, AK7, AKAP1, AKAP1-DT, AKAP10, AKAP11, AKAP12, AKAP13, AKAP17A, AKAP19, AKAP2, AKAP7, AKAP8, AKAP8L, AKAP9, AKIP1, AKIRIN1, AKIRIN2, AKNA, AKR1A1, AKR1B1, AKR1C1, AKR1C3, AKR7A2,
AKT1, AKT1S1, AKT2, AKT3, AKTIP, AL008635.1, AL008718.2, AL008733.1, AL020996.1, AL021707.6, AL021878.2, AL022157.1, AL022313.2, AL022315.1, AL022323.2, AL023803.3, AL023806.1, AL031186.1, AL031432.3, AL031587.4, AL031665.2, AL031710.2, AL031848.1, AL031848.2, AL033528.2,
AL034397.2, AL034428.1, AL034548.1, AL035420.3, AL049597.2, AL049780.2, AL049796.1, AL049840.5, AL050403.2, AL080276.2, AL109614.1, AL109945.1, AL117332.1, AL117335.1, AL117348.1, AL117379.1, AL118522.1, AL118558.3, AL121578.3, AL121655.1, AL121672.1, AL121761.1, AL121906.1, AL121906.2, AL121987.1,
AL132711.1, AL132712.1, AL132857.1, AL133260.2, AL133304.3, AL133346.1, AL133396.2, AL133481.1, AL133520.1, AL135905.1, AL136131.2, AL136131.3, AL136301.1, AL136376.1, AL137009.1, AL137060.3, AL137078.1, AL137798.2, AL137802.2, AL137856.1, AL138762.1, AL138831.1, AL138831.2, AL138963.4, AL138966.2,
AL139099.4, AL139246.5, AL139286.2, AL139288.1, AL139384.2, AL139412.1, AL139424.1, AL157400.5, AL157813.1, AL157888.1, AL157904.1, AL158151.3, AL158152.2, AL158211.3, AL158835.2, AL160291.1, AL160313.1, AL160408.2, AL161669.1, AL161729.1, AL161756.1, AL161937.1, AL161938.1, AL162231.2, AL162258.2,
AL162412.1, AL163953.1, AL353708.1, AL353708.3, AL353771.1, AL353801.3, AL353803.4, AL354707.1, AL354811.1, AL354836.1, AL354861.3, AL354892.1, AL355001.2, AL355075.3, AL355472.2, AL355482.2, AL355803.1, AL356309.1, AL356310.1, AL356488.2, AL356652.1, AL356859.1, AL357033.3, AL357314.1, AL358472.4,
AL358790.1, AL359182.1, AL359258.2, AL359317.1, AL359397.1, AL359711.2, AL359878.1, AL359915.1, AL360012.1, AL360181.1, AL365295.1, AL365356.4, AL365436.2, AL390294.1, AL390719.2, AL391069.3, AL392046.1, AL392086.1, AL392172.1, AL442128.2, AL445645.1, AL450267.1, AL450468.2, AL451007.2, AL451064.1,
AL451069.2, AL451085.1, AL499627.1, AL512288.1, AL512380.2, AL512604.3, AL512625.2, AL513122.2, AL513165.1, AL513211.1, AL513320.1, AL513327.1, AL583722.1, AL583722.2, AL583722.4, AL589182.1, AL589739.1, AL590666.3, AL590714.1, AL590787.1, AL592071.1, AL592146.1, AL592166.1, AL592295.4, AL592402.1,
AL592494.2, AL596094.1, AL611929.1, AL627171.1, AL645608.1, AL645608.2, AL645608.5, AL645608.7, AL645608.8, AL645941.1, AL645941.3, AL662797.1, AL663074.1, AL691403.2, AL691432.2, AL691482.3, AL731577.2, AL732314.6, AL807752.2, AL807752.5, AL844908.2, AL928654.2, AL928921.1, ALAD, ALAS1,
ALB, ALDH16A1, ALDH18A1, ALDH1A2, ALDH1B1, ALDH1L1-AS2, ALDH1L2, ALDH2, ALDH3A1, ALDH3B1, ALDH4A1, ALDH5A1, ALDH6A1, ALDH7A1, ALDH9A1, ALDOA, ALDOC, ALG1, ALG10, ALG10B, ALG11, ALG12, ALG13, ALG14, ALG1L9P,
ALG2, ALG3, ALG5, ALG6, ALG8, ALKBH1, ALKBH2, ALKBH3, ALKBH4, ALKBH5, ALKBH6, ALKBH7, ALKBH8, ALLC, ALOX12B, ALOX5, ALYREF, AMACR, AMBP, AMBRA1, AMD1, AMDHD1, AMDHD2, AMER1, AMFR,
AMH, AMIGO3, AMMECR1L, AMN, AMOTL1, AMOTL2, AMPD2, AMPD3, AMT, AMZ2, AMZ2P1, ANAPC1, ANAPC10, ANAPC11, ANAPC13, ANAPC15, ANAPC16, ANAPC2, ANAPC4, ANAPC5, ANAPC7, ANG, ANGEL1, ANGEL2, ANGPTL2,
ANGPTL4, ANGPTL6, ANGPTL8, ANK1, ANK2, ANKAR, ANKEF1, ANKFN1, ANKFY1, ANKH, ANKHD1, ANKHD1-DT, ANKHD1-EIF4EBP3, ANKIB1, ANKLE1, ANKLE2, ANKMY1, ANKMY2, ANKRA2, ANKRD10, ANKRD11, ANKRD11-AS2, ANKRD12, ANKRD13B, ANKRD13C-DT,
ANKRD13D, ANKRD16, ANKRD17, ANKRD17-DT, ANKRD18B, ANKRD20A5P, ANKRD23, ANKRD24, ANKRD26, ANKRD27, ANKRD28, ANKRD31, ANKRD34A, ANKRD34C-AS1, ANKRD36, ANKRD36B, ANKRD36C, ANKRD37, ANKRD39, ANKRD40, ANKRD40CL, ANKRD42, ANKRD42-DT, ANKRD46, ANKRD49,
ANKRD50, ANKRD54, ANKRD62, ANKRD63, ANKRD65, ANKRD9, ANKS1A, ANKS3, ANKS6, ANKZF1, ANO10, ANO6, ANO7, ANO8, ANO9, ANP32A, ANP32B, ANP32E, ANPEP, ANTKMT, ANTXR2, ANXA11, ANXA2, ANXA2R, ANXA2R-AS1,
ANXA3, ANXA4, ANXA5, ANXA9, AOAH, AOPEP, AP000347.2, AP000350.5, AP000547.3, AP000640.1, AP000692.2, AP000697.1, AP000721.2, AP000769.2, AP000781.1, AP000879.2, AP000892.1, AP000936.1, AP001025.1, AP001062.2, AP001107.2, AP001107.3, AP001107.5, AP001160.2, AP001160.3,
AP001178.1, AP001198.2, AP001267.1, AP001267.2, AP001269.4, AP001363.2, AP001412.1, AP001437.1, AP001453.1, AP001496.2, AP001893.3, AP001972.4, AP002761.2, AP002761.4, AP002770.1, AP002807.1, AP002815.1, AP003068.1, AP003068.3, AP003119.3, AP003306.2, AP003396.3, AP003419.2, AP003419.3, AP003555.2,
AP004609.3, AP005264.1, AP005329.3, AP006287.2, AP006621.1, AP006621.4, AP1B1, AP1G1, AP1G2, AP1M1, AP1S2, AP1S3, AP2A1, AP2A2, AP2B1, AP2M1, AP2S1, AP3B1, AP3B2, AP3D1, AP3M1, AP3M2, AP3S1, AP3S2, AP4B1,
AP4E1, AP4M1, AP4S1, AP5B1, AP5M1, AP5S1, AP5Z1, APAF1, APBA1, APBA3, APBB1, APBB2, APC, APC2, APCDD1, APEH, APEX1, APEX2, APH1A, API5, APIP, APLF, APLP2, APMAP, APOA1,
APOA5, APOB, APOBEC3C, APOBEC3D, APOC2, APOC3, APOC4, APOE, APOF, APOH, APOL1, APOL3, APOLD1, APOLTP, APOM, APOO, APPBP2, APPL2, APRT, APTR, APTX, AQP1, AQP10, AQP11, AQP3,
AQP5, AQP5-AS1, AQP6, AQP7, AQR, ARAF, ARAP1, ARAP2, ARAP3, ARB2A, ARC, AREG, ARF1, ARF3, ARF4, ARF5, ARF6, ARFGAP1, ARFGAP2, ARFGAP3, ARFGEF1, ARFGEF1-DT, ARFGEF2, ARFIP1, ARFIP2,
ARFRP1, ARG2, ARHGAP1, ARHGAP11B-DT, ARHGAP12, ARHGAP17, ARHGAP18, ARHGAP22, ARHGAP23, ARHGAP27, ARHGAP28, ARHGAP31-AS1, ARHGAP33, ARHGAP4, ARHGAP40, ARHGAP42, ARHGAP44, ARHGAP45, ARHGAP5, ARHGDIA, ARHGEF1, ARHGEF10, ARHGEF10L, ARHGEF11, ARHGEF12,
ARHGEF16, ARHGEF17, ARHGEF17-AS1, ARHGEF18, ARHGEF19, ARHGEF2, ARHGEF2-AS2, ARHGEF28, ARHGEF3, ARHGEF37, ARHGEF39, ARHGEF40, ARHGEF6, ARHGEF7, ARID1A, ARID1B, ARID2, ARID3A, ARID3B, ARID4A, ARID4B, ARID5B, ARIH1, ARIH2, ARK2N,
ARL1, ARL14EP, ARL16, ARL2, ARL2-SNX15, ARL2BP, ARL3, ARL4A, ARL4D, ARL5B, ARL6, ARL6IP1, ARL6IP4, ARL6IP5, ARL6IP6, ARL8A, ARL8B, ARL8BP1, ARMC1, ARMC10, ARMC2, ARMC5, ARMC6, ARMC7, ARMC8,
ARMC9, ARMH1, ARMH4, ARNT, ARNT2, ARNT2-DT, ARPC1A, ARPC1B, ARPC2, ARPC3, ARPC4, ARPC4-TTLL3, ARPC5, ARPC5L, ARRB1, ARRB2, ARRDC1, ARRDC2, ARRDC3, ARRDC3-AS1, ARRDC4, ARSA, ARSD, ARSG, ARSK,
ART5, ARV1, ARVCF, ARX, ASAH1, ASAH2B, ASAP2, ASAP3, ASB1, ASB13, ASB16, ASB16-AS1, ASB6, ASB7, ASB8, ASB9, ASCC1, ASCC2, ASCC3, ASCL2, ASCL5, ASF1B, ASGR1, ASGR2, ASH1L,
ASH2L, ASIC3, ASL, ASNS, ASNSD1, ASPDH, ASPH, ASPHD1, ASPSCR1, ASS1, ASTE1, ASTILCS, ASXL1, ATAD2, ATAD3A, ATAD3B, ATAD3C, ATAD5, ATAT1, ATE1, ATF1, ATF3, ATF4, ATF5, ATF6B,
ATF7, ATF7-NPFF, ATF7IP2, ATG10, ATG101, ATG12, ATG13, ATG14, ATG16L2, ATG2A, ATG3, ATG4B, ATG5, ATG7, ATG9A, ATG9B, ATIC, ATL1, ATL2, ATL3, ATM, ATMIN, ATN1, ATOSA, ATOSB,
ATOX1, ATP10D, ATP11A, ATP11A-AS1, ATP11B, ATP13A1, ATP13A2, ATP13A4, ATP1A1, ATP1A1-AS1, ATP1A3, ATP1B1, ATP1B3, ATP23, ATP2A1-AS1, ATP2A2, ATP2A3, ATP2B1, ATP2B1-AS1, ATP2B2, ATP2B4, ATP2C1, ATP4A, ATP5F1B, ATP5F1D,
ATP5IF1, ATP5MC1, ATP5MC2, ATP5MC3, ATP5ME, ATP5MF, ATP5MF-PTCD1, ATP5MFP1, ATP5MG, ATP5MJ, ATP5PB, ATP5PD, ATP5PF, ATP5PO, ATP6AP1, ATP6AP1-DT, ATP6V0A1, ATP6V0B, ATP6V0C, ATP6V0D1, ATP6V0E1, ATP6V0E2, ATP6V0E2-AS1, ATP6V1A, ATP6V1B1,
ATP6V1B1-AS1, ATP6V1B2, ATP6V1C2, ATP6V1E2, ATP6V1F, ATP6V1G1, ATP6V1G2, ATP6V1G2-DDX39B, ATP6V1H, ATP7B, ATP8A1, ATP8B1, ATP8B1-AS1, ATP8B2, ATP8B3, ATP8B4, ATP9B, ATPAF2, ATR, ATRAID, ATRN, ATRX, ATXN1, ATXN10, ATXN1L,
ATXN2, ATXN2L, ATXN7, ATXN7L1, ATXN7L3, ATXN7L3-AS1, ATXN7L3B, AUH, AUNIP, AUP1, AURKA, AURKAIP1, AURKB, AURKC, AVPI1, AVPR1B, AVPR1B-DT, AVPR2, AXIN1, AXIN2, AXL, AZGP1, AZGP1P1, AZGP1P2, AZI2,
AZIN1, AZU1, B2M, B3GALNT2, B3GALT4, B3GALT6, B3GALT9, B3GAT3, B3GLCT, B3GNT2, B3GNT3, B3GNT4, B3GNT7, B3GNT8, B4GALNT1, B4GALT1, B4GALT2, B4GALT3, B4GALT4, B4GALT5, B4GALT7, B4GAT1, B4GAT1-DT, B9D1, B9D2,
BABAM1, BABAM2, BACC1, BACE1, BAD, BAG1, BAG2, BAG3, BAG4, BAG5, BAG6, BAHCC1, BAHD1, BAIAP2, BAIAP2-DT, BAIAP2L1, BAIAP2L2, BAIAP3, BAK1, BAMBI, BANF1, BANP, BAP1, BARHL1, BATF2,
BATF3, BAX, BAZ1A, BAZ1A-AS1, BAZ1B, BAZ2A, BAZ2B, BBC3, BBIP1, BBLN, BBOF1, BBS1, BBS10, BBS2, BBS4, BBS7, BBS7-DT, BBS9, BBX, BCAM, BCAN, BCAN-AS2, BCAP29, BCAP31, BCAR1,
BCAR3, BCAS1, BCAS3, BCAS4, BCAT1, BCAT2, BCCIP, BCDIN3D, BCDIN3D-AS1, BCKDHB, BCKDK, BCL10, BCL2, BCL2L1, BCL2L11, BCL2L12, BCL2L13, BCL2L2, BCL2L2-PABPN1, BCL3, BCL6, BCL6B, BCL7A, BCL7B, BCL7C,
BCL9, BCL9L, BCLAF1, BCOR, BCORL1, BCR, BCRP8, BCS1L, BDH1, BDKRB2, BDNF-AS, BDP1, BEAN1, BECN1, BEGAIN, BEND3, BEND6, BEST1, BET1, BET1L, BEX3, BFSP1, BGN, BHLHA15, BHLHE40,
BHLHE40-AS1, BHMT, BHMT2, BICD1, BICD2, BICDL1, BICRA, BIK, BIN1, BIN2, BIN3, BIRC2, BIRC3, BIRC5, BIRC6, BIRC7, BIVM, BKGD, BLCAP, BLM, BLMH, BLOC1S1, BLOC1S2, BLOC1S3, BLOC1S5,
BLOC1S5-TXNDC5, BLOC1S6, BLTP1, BLTP2, BLTP3A, BLVRA, BLVRB, BMF, BMI1, BMP1, BMP2K, BMP2K-DT, BMP4, BMP8A, BMP8B, BMPR1A, BMPR2, BNIP1, BNIP2, BNIP3, BNIP3L, BOD1L1, BOK, BOLA1, BOLA3,
BOLA3-DT, BOP1, BORA, BORCS7, BORCS8, BPHL, BPIFB4, BPIFB6, BPNT1, BPTF, BRAP, BRCA1, BRCA2, BRCC3, BRD1, BRD2, BRD3, BRD3OS, BRD9, BRD9P1, BRF1, BRF2, BRI3, BRI3BP, BRICD5,
BRIP1, BRIX1, BRK1, BRME1, BRMS1, BRMS1L, BROX, BRPF3, BRSK2, BRWD1, BSCL2, BSG, BTAF1, BTBD1, BTBD10, BTBD19, BTBD2, BTBD3, BTBD6, BTBD9, BTD, BTF3, BTF3L4, BTG1, BTG2,
BTG2-DT, BTG3, BTK, BTN2A1, BTN2A2, BTN2A3P, BTN3A1, BTN3A2, BTNL12P, BTRC, BUB1, BUB1B, BUB3, BUD13, BUD13-DT, BUD23, BUD31, BX284668.6, BX322557.1, BX323046.1, BX539320.1, BYSL, BZW1, BZW1-AS1, BZW2,
C10orf88, C10orf88B, C10orf95-AS1, C11orf21, C11orf24, C11orf58, C11orf68, C11orf71, C11orf86, C11orf91, C11orf96, C11orf98, C12orf43, C12orf57, C12orf60, C12orf75, C12orf76, C14orf119, C14orf180, C14orf93, C15orf40, C15orf61, C15orf62, C16orf46, C16orf86,
C16orf95, C16orf95-DT, C17orf100, C17orf114, C17orf58, C17orf67, C17orf75, C18orf32, C18orf54, C19orf12, C19orf25, C19orf38, C19orf47, C19orf48P, C19orf53, C1orf122, C1orf167, C1orf174, C1orf198, C1orf21, C1orf21-DT, C1orf216, C1orf220, C1orf35, C1orf50,
C1orf53, C1orf56, C1orf74, C1QL1, C1QL4, C1QTNF1-AS1, C1QTNF12, C1QTNF5, C1QTNF6, C1QTNF8, C1RL, C1RL-AS1, C1S, C2, C20orf204, C21orf58, C21orf91, C22orf23, C22orf46P, C2CD2, C2CD2L, C2CD3, C2CD4A, C2CD5, C2orf15,
C2orf42, C2orf68, C2orf76, C2orf92, C3, C3orf18, C3orf38, C3orf80, C4orf33, C4orf36, C5orf15, C5orf22, C5orf24, C5orf34, C5orf63, C6orf120, C6orf132, C6orf47, C6orf52, C6orf62, C6orf89, C7orf25, C7orf57, C8A, C8B,
C8G, C8orf33, C8orf58, C8orf76, C8orf82, C8orf88, C9, C9orf152, C9orf163, C9orf40, C9orf43, C9orf78, CA12, CA13, CA2, CA5A, CA5BP1, CA7, CA8, CA9, CAAP1, CAB39L, CABIN1, CABLES1, CABLES2,
CABP1, CABP1-DT, CABP4, CACFD1, CACNA1G, CACNA1H, CACNA2D1, CACNA2D4, CACNB1, CACNB3, CACTIN, CACTIN-AS1, CACUL1, CACYBP, CADM4, CAGE1, CALB2, CALCOCO2, CALD1, CALHM3, CALM1, CALM2, CALM3, CALML4, CALML5,
CALML6, CALR, CALU, CAMK1, CAMK1D, CAMK2A, CAMK2B, CAMK2D, CAMK2G, CAMK2N1, CAMKK1, CAMKK2, CAMKMT, CAMLG, CAMP, CAMSAP1, CAMSAP2, CAMTA1, CAMTA2, CAND1, CAND2, CANT1, CANX, CAP1, CAP1P2,
CAPG, CAPN1, CAPN1-AS1, CAPN10, CAPN10-DT, CAPN12, CAPN15, CAPN5, CAPN7, CAPRIN1, CAPRIN2, CAPS, CAPS2, CAPZA1, CAPZA2, CAPZB, CARD10, CARD19, CARD8, CARD9, CARHSP1, CARHSP1-DT, CARM1, CARMIL1, CARMIL2,
CARMIL2P1, CARMIL3, CARNMT1, CARS1, CARS2, CASC11, CASC2, CASC3, CASD1, CASKIN2, CASP3, CASP6, CASP7, CASP9, CAST, CASTOR1, CASTOR3P, CASZ1, CAT, CATIP-AS1, CATSPER2P1, CATSPERD, CATSPERG, CATSPERQ, CBARP,
CBFA2T2, CBFA2T3, CBFB, CBL, CBLL1, CBLL1-AS1, CBLN1, CBLN3, CBR3-AS1, CBR4, CBX1, CBX2, CBX3, CBX3P2, CBX4, CBX5, CBX6, CBX7, CBX8, CC2D1A, CC2D1B, CC2D2B, CCAR2, CCDC102A, CCDC106,
CCDC107, CCDC112, CCDC117, CCDC12, CCDC121, CCDC122, CCDC124, CCDC125, CCDC127, CCDC13, CCDC13-AS1, CCDC134, CCDC137, CCDC137P1, CCDC138, CCDC14, CCDC142, CCDC144CP, CCDC144NL, CCDC146, CCDC148, CCDC15, CCDC150, CCDC154, CCDC157,
CCDC163, CCDC169, CCDC169-SOHLH2, CCDC170, CCDC171, CCDC181, CCDC183, CCDC186, CCDC187, CCDC194, CCDC24, CCDC25, CCDC28A, CCDC28A-AS1, CCDC3, CCDC33, CCDC34, CCDC38, CCDC39-AS1, CCDC43, CCDC47, CCDC51, CCDC57, CCDC59, CCDC6,
CCDC61, CCDC62, CCDC63, CCDC68, CCDC7, CCDC71, CCDC71L, CCDC74B, CCDC74BP1, CCDC77, CCDC78, CCDC8, CCDC80, CCDC83, CCDC85A, CCDC85C, CCDC86, CCDC88A, CCDC88B, CCDC88C, CCDC88C-DT, CCDC9, CCDC90B, CCDC91, CCDC92,
CCDC92B, CCDC97, CCDC9B, CCHCR1, CCL20, CCM2L, CCN1, CCN2, CCN5, CCNA2, CCNB1, CCNB2, CCNC, CCND1, CCND3, CCNDBP1, CCNE1, CCNE2, CCNF, CCNG1, CCNG2, CCNH, CCNI, CCNJ, CCNJL,
CCNL1, CCNL2, CCNP, CCNQ, CCNT1, CCNT2, CCNYL1, CCNYL7, CCP110, CCPG1, CCR10, CCS, CCSAP, CCT2, CCT3, CCT4, CCT5, CCT6A, CCT6B, CCT6P1, CCT7, CCT8, CCZ1B, CD101-AS1, CD109,
CD151, CD164, CD22, CD24, CD248, CD27-AS1, CD274, CD276, CD2BP2, CD300LG, CD320, CD37, CD4, CD44, CD47, CD5, CD55, CD58, CD59, CD63, CD63-AS1, CD68, CD69, CD72, CD74,
CD79B, CD81-AS1, CD82, CD83, CD99, CD99P1, CDC14A, CDC14B, CDC16, CDC20, CDC20-DT, CDC23, CDC25A, CDC25B, CDC25C, CDC26, CDC27, CDC34, CDC37, CDC37L1, CDC37L1-DT, CDC40, CDC42, CDC42BPA, CDC42BPG,
CDC42EP1, CDC42EP2, CDC42EP4, CDC42EP5, CDC42SE1, CDC42SE2, CDC45, CDC50A, CDC5L, CDC6, CDC73, CDCA2, CDCA5, CDCA7, CDCA7L, CDCA8, CDCP2, CDH13-AS2, CDH16, CDH22, CDH24, CDH4-AS1, CDHR1, CDHR2, CDHR3,
CDHR5, CDIN1, CDIP1, CDIPT, CDIPTOSP, CDK1, CDK10, CDK11B, CDK12, CDK13, CDK16, CDK17, CDK18, CDK19, CDK2AP1, CDK2AP2, CDK3, CDK4, CDK5, CDK5R1, CDK5RAP1, CDK5RAP2, CDK5RAP3, CDK6, CDK6-AS1,
CDK7, CDK8, CDK9, CDKL1, CDKL3, CDKN1A, CDKN1B, CDKN2A, CDKN2AIP, CDKN2B-AS1, CDKN2C, CDKN2D, CDKN3, CDO1, CDON, CDPF1, CDR2, CDR2-DT, CDRT15P3, CDS2, CDSN, CDT1, CDV3, CDYL, CDYL-AS1,
CEACAM16, CEACAM16-AS1, CEACAM7, CEBPA, CEBPA-DT, CEBPB, CEBPG, CEBPZOS, CELF1, CELF3, CELF4, CELF5, CELF6, CELSR1, CELSR3, CEMIP, CEMIP2, CEMP1, CENATAC, CEND1, CENPA, CENPBD1P, CENPC, CENPE, CENPF,
CENPH, CENPI, CENPK, CENPL, CENPM, CENPN, CENPP, CENPQ, CENPS, CENPS-CORT, CENPT, CENPU, CENPV, CENPW, CENPX, CEP104, CEP112, CEP120, CEP126, CEP128, CEP131, CEP135, CEP152, CEP162, CEP164,
CEP170, CEP170B, CEP192, CEP20, CEP250, CEP290, CEP295, CEP350, CEP41, CEP43, CEP44, CEP55, CEP57, CEP57L1, CEP63, CEP68, CEP70, CEP72, CEP76, CEP83, CEP83-DT, CEP85, CEP89, CEP95, CEPT1,
CERCAM, CERK, CEROX1, CERS1, CERS2, CERS4, CERS5, CERS6, CERT1, CES2, CES3, CETN2, CETN3, CETN3-AS1, CETP, CFAP119, CFAP157, CFAP161, CFAP184, CFAP20, CFAP210, CFAP251, CFAP263, CFAP276, CFAP36,
CFAP410, CFAP52, CFAP57, CFAP61, CFAP65, CFAP65-AS1, CFAP68, CFAP69, CFAP74, CFAP96, CFAP97, CFAP99, CFB, CFDP1, CFL1, CFL1P1, CFL2, CFLAR, CGGBP1, CGRRF1, CHAC1, CHADL, CHAF1B, CHAMP1, CHCHD1,
CHCHD10, CHCHD2, CHCHD3, CHCHD4, CHCHD5, CHCHD6, CHCHD7, CHCT1, CHD1, CHD1L, CHD2, CHD3, CHD4, CHD6, CHD7, CHD8, CHD9, CHD9NB, CHDH, CHEK1, CHEK2, CHERP, CHFR, CHGA, CHGB,
CHIAP1, CHIC2, CHID1, CHKA, CHKB, CHKB-CPT1B, CHKB-DT, CHLSN, CHML, CHMP2B, CHMP3, CHMP4A, CHMP5, CHMP6, CHMP7, CHN2, CHORDC1, CHP1, CHPF, CHPF2, CHPT1, CHRAC1, CHRD, CHRNA2, CHRNA7,
CHRNB1, CHRNB4, CHROMR, CHST1, CHST10, CHST11, CHST13, CHST15, CHST6, CHST7, CHST8, CHST9, CHSY1, CHTF18, CHTF8, CHTOP, CHUK, CHURC1, CHURC1-FNTB, CIAO1, CIAO2A, CIAO2B, CIAO3, CIAPIN1, CIB2,
CIBAR1, CIBAR2, CIC, CIDEB, CIDECP1, CIITA, CILK1, CILP2, CIMAP1B, CIMAP3, CIMIP2C, CIMIP5, CIMIP6, CINP, CIPC, CIRBP, CIRBP-AS1, CIRSR, CISD1, CISD2, CISD3, CISH, CIT, CITED1, CITED2,
CITED4, CIZ1, CKAP2, CKAP2-DT, CKAP2L, CKAP5, CKB, CKLF, CKLF-CMTM1, CKMT2-AS1, CKS1B, CKS2, CLASP1, CLASP2, CLASRP, CLBA1, CLCF1, CLCN2, CLCN3, CLCN4, CLCN6, CLCN7, CLCNKA, CLCNKB, CLDN16,
CLDN19, CLDN3, CLDN4, CLDN6, CLDN9, CLDND1, CLDND2, CLEC16A, CLEC18A, CLEC18B, CLEC18C, CLHC1, CLIC1, CLIC3, CLIC4, CLK1, CLK2, CLK3, CLK4, CLN3, CLN5, CLN6, CLN8, CLN8-AS1, CLNS1A,
CLOCK, CLP1, CLPB, CLPP, CLPTM1, CLPTM1L, CLPX, CLSPN, CLSTN3, CLTA, CLTB, CLTC, CLTCL1, CLU, CLUH, CLUL1, CLYBL, CMBL, CMC1, CMC2, CMC4, CMIP, CMPK2, CMTM1, CMTM3,
CMTM7, CMTM8, CMTR1, CMTR2, CNBD2, CNBP, CNDP2, CNEP1R1, CNGA1, CNGA4, CNGB1, CNIH1, CNIH2, CNIH3, CNKSR1, CNKSR3, CNN1, CNN2, CNN3, CNNM3, CNNM4, CNOT10, CNOT11, CNOT12, CNOT2,
CNOT3, CNOT4, CNOT6L, CNOT7, CNOT8, CNOT9, CNP, CNPPD1, CNPY1, CNPY2, CNST, CNTD1, CNTFR, CNTN2, CNTNAP1, CNTNAP2, CNTRL, CNTROB, COA1, COA3, COA4, COA5, COA7, COA8, COASY,
COBL, COBLL1, COCH, COG1, COG2, COG3, COG4, COG5, COG6, COG8, COIL, COL11A2, COL15A1, COL16A1, COL18A1, COL18A1-AS2, COL1A1, COL27A1, COL2A1, COL4A2, COL4A3, COL4A4, COL5A3, COL6A2, COL6A4P1,
COL9A2, COL9A3, COLCA1, COLEC11, COLGALT1, COMMD1, COMMD10, COMMD2, COMMD3, COMMD3-BMI1, COMMD4, COMMD5, COMMD6, COMMD7, COMP, COMT, COMTD1, COPA, COPB1, COPB2, COPB2-DT, COPE, COPG1, COPG2, COPRS,
COPS3, COPS4, COPS5, COPS6, COPS7A, COPS7B, COPS8, COPS8-DT, COPS9, COPZ1, COPZ2, COQ10A, COQ2, COQ5, COQ6, COQ7, COQ7-DT, COQ8A, COQ8B, COQ9, CORO1A, CORO1C, CORO2A, CORO6, CORO7,
CORO7-PAM16, COSMOC, COX10, COX10-DT, COX11, COX14, COX15, COX17, COX18, COX19, COX20, COX4I1, COX5A, COX6A1, COX6B1, COX6B1P6, COX6B2, COX6C, COX7A2L, COX7C, COX8A, COXFA4, COXFA4L2, COXFA4L3, CPA1,
CPAMD8, CPAP, CPB2-AS1, CPD, CPE, CPEB1, CPEB1-AS1, CPEB2, CPEB2-DT, CPEB4, CPED1, CPLANE1, CPLANE2, CPLX1, CPLX2, CPLX3, CPM, CPN2, CPNE1, CPNE2, CPNE3, CPNE5, CPNE7, CPNE8, CPPED1,
CPQ, CPSF1, CPSF2, CPSF3, CPSF4L, CPSF7, CPT2, CPTP, CPVL, CR559946.1, CRABP2, CRACD, CRACR2A, CRACR2B, CRAT, CRB2, CRB3, CRBN, CRCP, CREB1, CREB3, CREB3L3, CREB3L4, CREBBP, CREBL2,
CREBRF, CREBZF, CREG1, CREG2, CRELD1, CRELD2, CREM, CRHR1, CRIM1, CRIM1-DT, CRIP1, CRIP2, CRIP3, CRIPT, CRISPLD2, CRKL, CRLF3, CRLS1, CROCC2, CROCCP2, CROCCP3, CROT, CRPPA, CRTAP, CRTC1
